Organism: Mus musculus (genes given as human orthologs)
Source: Harmonizome dataset MPO Gene-Phenotype Associations
Set type: phenotype
Association: gene-phenotype associations from phenotyping studies of knockout mice
Measurement: association by various assays depending on phenotype

Genes (143):
- ACACB (acetyl-CoA carboxylase beta)
- ADCYAP1 (adenylate cyclase activating polypeptide 1)
- ADCYAP1R1 (ADCYAP receptor type I)
- ADIPOQ (adiponectin, C1Q and collagen domain containing)
- ADIPOR1 (adiponectin receptor 1)
- ADIPOR2 (adiponectin receptor 2)
- ADRA1B (adrenoceptor alpha 1B)
- AGPAT2 (1-acylglycerol-3-phosphate O-acyltransferase 2)
- AKT2 (AKT serine/threonine kinase 2)
- ALMS1 (ALMS1 centrosome and basal body associated protein)
- ALX3 (ALX homeobox 3)
- ANGPTL6 (angiopoietin like 6)
- ANKRD26 (ankyrin repeat domain 26)
- ANXA1 (annexin A1)
- AQP7 (aquaporin 7)
- ASIP (agouti signaling protein)
- ATF4 (activating transcription factor 4)
- ATXN2 (ataxin 2)
- BAD (BCL2 associated agonist of cell death)
- BBS4 (Bardet-Biedl syndrome 4)
- BDNF (brain derived neurotrophic factor)
- BRD2 (bromodomain containing 2)
- BRS3 (bombesin receptor subtype 3)
- BSCL2 (BSCL2 lipid droplet biogenesis associated, seipin)
- C5AR2 (complement C5a receptor 2)
- CARTPT (CART prepropeptide)
- CAV1 (caveolin 1)
- CAVIN1 (caveolae associated protein 1)
- CCL13 (C-C motif chemokine ligand 13)
- CEACAM1 (CEA cell adhesion molecule 1)
- CPE (carboxypeptidase E)
- CPT1C (carnitine palmitoyltransferase 1C)
- CREBBP (CREB binding lysine acetyltransferase)
- CRH (corticotropin releasing hormone)
- CRTC1 (CREB regulated transcription coactivator 1)
- CTF1 (cardiotrophin 1)
- CYP19A1 (cytochrome P450 family 19 subfamily A member 1)
- DBH (dopamine beta-hydroxylase)
- DNAJC3 (DnaJ heat shock protein family (Hsp40) member C3)
- DPP4 (dipeptidyl peptidase 4)
- FABP2 (fatty acid binding protein 2)
- FAM3B (FAM3 metabolism regulating signaling molecule B)
- FFAR4 (free fatty acid receptor 4)
- FGF21 (fibroblast growth factor 21)
- FOXO1 (forkhead box O1)
- FSTL3 (follistatin like 3)
- GAST (gastrin)
- GCK (glucokinase)
- GCKR (glucokinase regulator)
- GHRHR (growth hormone releasing hormone receptor)
- GHRL (ghrelin and obestatin prepropeptide)
- GLIS3 (GLIS family zinc finger 3)
- GNAO1 (G protein subunit alpha o1)
- GNAS (GNAS complex locus)
- GNG7 (G protein subunit gamma 7)
- GPBAR1 (G protein-coupled bile acid receptor 1)
- GPR26 (G protein-coupled receptor 26)
- GUCY2C (guanylate cyclase 2C)
- HADH (hydroxyacyl-CoA dehydrogenase)
- HADHA (hydroxyacyl-CoA dehydrogenase trifunctional multienzyme complex subunit alpha)
- HDC (histidine decarboxylase)
- HRH3 (histamine receptor H3)
- HTR2C (5-hydroxytryptamine receptor 2C)
- IAPP (islet amyloid polypeptide)
- IDE (insulin degrading enzyme)
- IGF1 (insulin like growth factor 1)
- IGFBP3 (insulin like growth factor binding protein 3)
- IL1R1 (interleukin 1 receptor type 1)
- INSR (insulin receptor)
- IRS1 (insulin receptor substrate 1)
- IRS2 (insulin receptor substrate 2)
- KCNB1 (potassium voltage-gated channel subfamily B member 1)
- KDM3A (lysine demethylase 3A)
- KMT2B (lysine methyltransferase 2B)
- KPTN (kaptin, actin binding protein)
- LCMT1 (leucine carboxyl methyltransferase 1)
- LDLR (low density lipoprotein receptor)
- LEP (leptin)
- LEPR (leptin receptor)
- LGALS12 (galectin 12)
- LIPA (lipase A, lysosomal acid type)
- LIPE (lipase E, hormone sensitive type)
- LMNA (lamin A/C)
- LPIN1 (lipin 1)
- MAPK13 (mitogen-activated protein kinase 13)
- MC3R (melanocortin 3 receptor)
- MC4R (melanocortin 4 receptor)
- MEN1 (menin 1)
- MIR184 (microRNA 184)
- MLXIPL (MLX interacting protein like)
- MRAP2 (melanocortin 2 receptor accessory protein 2)
- MYO7A (myosin VIIA)
- NEIL1 (nei like DNA glycosylase 1)
- NMU (neuromedin U)
- NOS3 (nitric oxide synthase 3)
- NPBWR1 (neuropeptides B and W receptor 1)
- NPY1R (neuropeptide Y receptor Y1)
- NPY5R (neuropeptide Y receptor Y5)
- NPY6RP (neuropeptide Y receptor Y6, pseudogene)
- NTRK2 (neurotrophic receptor tyrosine kinase 2)
- OCA2 (OCA2 melanosomal transmembrane protein)
- OPRM1 (opioid receptor mu 1)
- OSMR (oncostatin M receptor)
- PCBD1 (pterin-4 alpha-carbinolamine dehydratase 1)
- PDE3B (phosphodiesterase 3B)
- PDK4 (pyruvate dehydrogenase kinase 4)
- PDPK1 (3-phosphoinositide dependent protein kinase 1)
- PGR (progesterone receptor)
- PIK3CA (phosphatidylinositol-4,5-bisphosphate 3-kinase catalytic subunit alpha)
- PLIN1 (perilipin 1)
- POMC (proopiomelanocortin)
- PPARA (peroxisome proliferator activated receptor alpha)
- PPARG (peroxisome proliferator activated receptor gamma)
- PPP1R3C (protein phosphatase 1 regulatory subunit 3C)
- PRKAB2 (protein kinase AMP-activated non-catalytic subunit beta 2)
- PRKCI (protein kinase C iota)
- PRLH (prolactin releasing hormone)
- PRLHR (prolactin releasing hormone receptor)
- PROX1 (prospero homeobox 1)
- PTGS2 (prostaglandin-endoperoxide synthase 2)
- PYY (peptide YY)
- RPS6KA3 (ribosomal protein S6 kinase A3)
- SIM1 (SIM bHLH transcription factor 1)
- SIRT3 (sirtuin 3)
- SLC27A5 (solute carrier family 27 member 5)
- SLC2A4 (solute carrier family 2 member 4)
- SLC2A8 (solute carrier family 2 member 8)
- SLC5A10 (solute carrier family 5 member 10)
- SNX5 (sorting nexin 5)
- SOCS2 (suppressor of cytokine signaling 2)
- SST (somatostatin)
- STAT3 (signal transducer and activator of transcription 3)
- STX4 (syntaxin 4)
- TBC1D1 (TBC1 domain family member 1)
- TERF2IP (TERF2 interacting protein)
- THRA (thyroid hormone receptor alpha)
- TLR5 (toll like receptor 5)
- TNKS (tankyrase)
- TUB (TUB bipartite transcription factor)
- TYK2 (tyrosine kinase 2)
- WDTC1 (WD and tetratricopeptide repeats 1)
- WRN (WRN RecQ like helicase)
- ZEB1 (zinc finger E-box binding homeobox 1)

Gene set: increased circulating insulin level
Link: http://www.informatics.jax.org/searches/Phat.cgi?id=MP:0002079
